Organism: Homo sapiens
Source: GenCC gene-disease validity submissions

Genes (8):
- ACTA1 (actin alpha 1, skeletal muscle): supportive (autosomal dominant, Orphanet) PMID:20301436
- HACD1 (3-hydroxyacyl-CoA dehydratase 1): supportive (autosomal dominant, Orphanet) PMID:23933735
- ITGA7 (integrin subunit alpha 7): supportive (autosomal dominant, Orphanet) PMID:23800289
- MAP3K20 (mitogen-activated protein kinase kinase kinase 20): supportive (autosomal dominant, Orphanet) PMID:27816943
- MYL2 (myosin light chain 2): supportive (autosomal dominant, Orphanet) PMID:23365102
- SELENON (selenoprotein N): supportive (autosomal dominant, Orphanet) PMID:20301436
- TPM2 (tropomyosin 2): supportive (autosomal dominant, Orphanet) PMID:22832343
- TPM3 (tropomyosin 3): moderate (semidominant, Ambry Genetics); supportive (autosomal dominant, Orphanet) PMID:20301436

Disease: congenital fiber-type disproportion myopathy
Identifier: MONDO:0009711
